Organism: Mus musculus
Source: miEAA, miRBase Seed family mature

microRNAs (1):
- mmu-miR-5622-5p

microRNA set: UCACCAC
